GO term: positive regulation of high-density lipoprotein particle assembly
Species: Canis lupus familiaris
Database: Gene Ontology annotations
Description: Any process that increases the frequency, rate, or extent of high-density lipoprotein particle assembly. High-density lipoprotein particle assembly is the aggregation and arrangement of proteins and lipids to form a high-density lipoprotein particle.
Identifier: GO:0090108
Parent terms: is a positive regulation of protein-containing complex assembly; is a positive regulation of multicellular organismal process; is a regulation of high-density lipoprotein particle assembly
Regulates: positively regulates high-density lipoprotein particle assembly
Aspect: biological process
Evidence codes: IEA electronic annotation

Genes annotated directly (1):
- ABCA1 (ATP binding cassette subfamily A member 1): involved in, IEA
